# Immune_Kong10_17genes_ImmPort_Interferons

Organism: Homo sapiens
Source: GeneSigDB
Tissue: Immune
Study organism: Human
Platform: N/A
Source paper: PMID 20460173, ImmPortInterferons1

ImmPort genelist of cytokines: Interferons 40504

Genes (17):
- IFNA10 (interferon alpha 10)
- IFNA13 (interferon alpha 13)
- IFNA14 (interferon alpha 14)
- IFNA16 (interferon alpha 16)
- IFNA17 (interferon alpha 17)
- IFNA2 (interferon alpha 2)
- IFNA21 (interferon alpha 21)
- IFNA4 (interferon alpha 4)
- IFNA5 (interferon alpha 5)
- IFNA6 (interferon alpha 6)
- IFNA7 (interferon alpha 7)
- IFNA8 (interferon alpha 8)
- IFNB1 (interferon beta 1)
- IFNE (interferon epsilon)
- IFNG (interferon gamma)
- IFNK (interferon kappa)
- IFNW1 (interferon omega 1)
